Organism: Homo sapiens
Source: Harmonizome dataset DisGeNET Gene-Disease Associations
Set type: disease
Association: gene-disease associations curated from genetic association studies
Measurement: genetic association by data aggregation from genome-wide association and other genetic association studies

Genes (55):
- PON1 (paraoxonase 1)
- PRKAA1 (protein kinase AMP-activated catalytic subunit alpha 1)
- TP53 (tumor protein p53)
- AKR1B10 (aldo-keto reductase family 1 member B10)
- NOD2 (nucleotide binding oligomerization domain containing 2)
- TLR4 (toll like receptor 4)
- APLN (apelin)
- FERMT1 (FERM domain containing kindlin 1)
- DCLK1 (doublecortin like kinase 1)
- SIRT1 (sirtuin 1)
- MPZ (myelin protein zero)
- ENPP2 (ectonucleotide pyrophosphatase/phosphodiesterase 2)
- AGER (advanced glycosylation end-product specific receptor)
- TSLP (thymic stromal lymphopoietin)
- CD44 (CD44 molecule (IN blood group))
- GABPA (GA binding protein transcription factor subunit alpha)
- SMG1 (SMG1 nonsense mediated mRNA decay associated PI3K related kinase)
- IL33 (interleukin 33)
- CD101 (CD101 molecule)
- PIAS3 (protein inhibitor of activated STAT 3)
- IL7 (interleukin 7)
- PRKAA2 (protein kinase AMP-activated catalytic subunit alpha 2)
- ACAD8 (acyl-CoA dehydrogenase family member 8)
- TNFRSF12A (TNF receptor superfamily member 12A)
- CSF3 (colony stimulating factor 3)
- IL17A (interleukin 17A)
- NFE2L2 (NFE2 like bZIP transcription factor 2)
- CD47 (CD47 molecule)
- MMP9 (matrix metallopeptidase 9)
- ESR2 (estrogen receptor 2)
- SLC7A2 (solute carrier family 7 member 2)
- NR5A2 (nuclear receptor subfamily 5 group A member 2)
- PRKAB1 (protein kinase AMP-activated non-catalytic subunit beta 1)
- CARMIL2 (capping protein regulator and myosin 1 linker 2)
- TNF (tumor necrosis factor)
- LY96 (lymphocyte antigen 96)
- TNFSF15 (TNF superfamily member 15)
- VHL (von Hippel-Lindau tumor suppressor)
- IL37 (interleukin 37)
- HGD (homogentisate 1,2-dioxygenase)
- MIF (macrophage migration inhibitory factor)
- IL1B (interleukin 1 beta)
- VTCN1 (V-set domain containing T cell activation inhibitor 1)
- HPS5 (HPS5 biogenesis of lysosomal organelles complex 2 subunit 2)
- NR0B1 (nuclear receptor subfamily 0 group B member 1)
- SCAF11 (SR-related CTD associated factor 11)
- IL10 (interleukin 10)
- CXCL8 (C-X-C motif chemokine ligand 8)
- SDC2 (syndecan 2)
- NLRP3 (NLR family pyrin domain containing 3)
- SRPRA (SRP receptor subunit alpha)
- MUC2 (mucin 2, oligomeric mucus/gel-forming)
- TACR1 (tachykinin receptor 1)
- NEK7 (NIMA related kinase 7)
- PMP22 (peripheral myelin protein 22)

Gene set: Chronic Colitis
A chronic inflammatory disease of the large intestine (colon, cecum and rectum). (Human Phenotype Ontology, HP_0100281)
Link: https://www.disgenet.org/browser/0/1/0/C0267375
